Compounds and their targets, Probes & Drugs
Organism: Homo sapiens
Each line gives the genes, then the name.

CRBN (biochemical pActivity 4.64) -> ZXH-1-101
CRBN (biochemical pActivity 4.68) -> PD238528
CRBN (biochemical pActivity 4.69) -> ZXH-1-114
CRBN (biochemical pActivity 4.76) -> PD238585
CRBN (biochemical pActivity 4.8) -> ZXH-1-1080
CRBN (biochemical pActivity 4.81) -> ZXH-1-127
CRBN (biochemical pActivity 4.88) -> ZXH-1-086
CRBN (biochemical pActivity 4.88); DDB1 (biochemical pActivity 4.88) -> PD238831
CRBN (biochemical pActivity 4.89) -> PD238290
CRBN (biochemical pActivity 4.89) -> PD238880
CRBN (biochemical pActivity 4.91); DDB1 (biochemical pActivity 4.91) -> PD238544
CRBN (biochemical pActivity 4.91); DDB1 (biochemical pActivity 4.91) -> PD238758
CRBN (biochemical pActivity 4.92) -> ZXH-1-102
CRBN (biochemical pActivity 4.93) -> ZXH-1-123
CRBN (biochemical pActivity 4.93); DDB1 (biochemical pActivity 4.93) -> PD238770
CRBN (biochemical pActivity 4.94) -> PD238752
CRBN (biochemical pActivity 4.96); DDB1 (biochemical pActivity 4.96) -> PD238833
CRBN (biochemical pActivity 4.99) -> ZXH-1-124
CRBN (biochemical pActivity 4.99); DDB1 (biochemical pActivity 4.99) -> PD238335
CRBN (biochemical pActivity 5.0) -> PD238344
CRBN (biochemical pActivity 5.02); DDB1 (biochemical pActivity 5.02) -> cmp59
CRBN (biochemical pActivity 5.05) -> PD238873
CRBN (biochemical pActivity 5.05); DDB1 (biochemical pActivity 5.05) -> E3 ligase Ligand PG
CRBN (biochemical pActivity 5.07); DDB1 (biochemical pActivity 5.07) -> PD238324
CRBN (biochemical pActivity 5.1) -> ZXH-1-138
CRBN (biochemical pActivity 5.1); DDB1 (biochemical pActivity 5.1) -> PD238707
CRBN (biochemical pActivity 5.11) -> PD238435
CRBN (biochemical pActivity 5.11) -> PD238878
CRBN (biochemical pActivity 5.11) -> ZXH-1-125
CRBN (biochemical pActivity 5.12) -> PD238868
CRBN (biochemical pActivity 5.13) -> PD238437
CRBN (biochemical pActivity 5.13) -> PD238866
CRBN (biochemical pActivity 5.14) -> ZXH-1-126
CRBN (biochemical pActivity 5.14) -> PD238879
CRBN (biochemical pActivity 5.15) -> PD238759
CRBN (biochemical pActivity 5.15) -> PD238875
CRBN (biochemical pActivity 5.16) -> PD238869
CRBN (biochemical pActivity 5.17); DDB1 (biochemical pActivity 5.17) -> PD238545
CRBN (biochemical pActivity 5.22) -> PD238389
CRBN (biochemical pActivity 5.22) -> PD238773
